Organism: Homo sapiens
Source: TFLink, small-scale evidence

Targets (1):
- GCGR (glucagon receptor): inferred by curator [TRRUST]; PMID 22908259, 29087512

Transcription factor: ECD (ecdysoneless cell cycle regulator)
